# MKX (mohawk homeobox)

Organism: Homo sapiens
Source: ChEA3 tissue library, cervix
Content: genes co-expressed with the factor in samples of this tissue

Co-expressed genes (300):
SPOCK3, SPOCK1, KCNT2, CALD1, PALLD, CFH, SEMA3C, CTTNBP2, PCDHB7, PTGFR, TRPC3, DIXDC1, HTRA1, TIMP2, SLC2A12, CLIC4, DPYSL3, AGTR1, CNRIP1, ASTN1, ADGRL4, BEND6, PCDHB5, NLGN1, SNAP91,
MAP1B, LOX, CCNG1, LUM, DOK5, RXFP1, CTSK, TMSB15A, PCDHGA12, KCNK2, CDO1, TMEM35A, BRINP1, MITF, LRCH2, TRPA1, STON1, PBXIP1, SPHKAP, GNA14, CTSO, KCND2, MMP2, CTHRC1, STRADB,
TMEM200A, FAP, PTN, PCDHGB4, TCEAL7, COL14A1, PCDHGA3, SGIP1, PCDHGB7, CCDC178, RECK, HEPH, PCDHGB2, SSC5D, NAP1L3, MTCL3, RP11-798K23.5, STMN2, RBM24, EPS8, TMEFF1, ZNF804A, KANK2, PCDHB3, HSPB2,
DPP4, TMEM215, FIBIN, PCDHB4, FBLN5, DACT1, VAT1L, LRRC17, TPST1, PAMR1, PLPP4, BACE1, SPON2, TMEM252, GAS1, DCAF12L2, LRRN1, PDGFD, EDA2R, DCN, PRUNE2, COL24A1, ZNF521, PCDHGA11, AKAP19,
TMEM132D, RSPO1, TMOD1, RSPO2, HOXD12, GPRASP2, SELENOP, CYBRD1, RP11-703I16.3, GNG11, RPS6KA2, PKD2, XG, BCL2L10, SGCE, MGP, MAP1A, OLFML3, SHISA4, PCDHA6, GREM1, MFAP4, PARVA, CATSPERT, PTGDR,
HOXD13, PLXDC2, FNDC4, CORO2B, PRSS35, METTL24, LOC100421166, ST8SIA2, PTGES3P1, GPNMB, ADCY8, ZC2HC1A, SFRP1, HS3ST5, PROS1, WNT2, CCL11, NEFM, DNAI3, TCEAL2, SH3PXD2B, LIMS4, CDK19, RBMXP4, MIMS2,
MEX3B, ETV1, GNG8, CHRM2, FAM162B, C1S, EMILIN1, ODAD2, TMEM204, ZNF502, COL21A1, GSTA4, PRRX1, PCDHB10, ZMAT4, ALDH1A2, COL1A2, HSPB2-C11orf52, USP9YP21, PCDHA3, ALDH1A1, PKIG, RP11-578O24.2, SNX9, TBC1D3E,
PURG, APPL2, VIM, RAB9B, MRAS, ACSS3, ASAP3, COL6A3, SCARB2, KRTAP1-5, NDN, PCDHA7, ADAM12, CASP12, PCDHGA2, PCDHA2, POSTN, MAGED4, H2BW2, GTF2A1L, MOXD1, TENM4, C1QTNF5, HSD17B14, GTF2IP4,
RNF144A, RP13-565O16.2, PAM, CAMK2D, HYDIN2, NFATC4, PCDHGA4, MDK, CDH13, MRC2, PCDHGB1, MDFIC, PRR16, ABCA6, LL0XNC01-240C2.1, NIPAL2, MAGED4B, ARHGAP24, GRIA3, NR0B1, PCDHA8, FAM114A1, MFAP5, THY1, SPATA18,
RND3, EVA1B, LRFN5, SMARCA1, RET, PLCXD3, PDZRN3, C8orf48, ADAMTS7, MAGEH1, MYZAP, ANGPTL2, CPXM1, CLIP3, TSHZ1, UBL3, ATP8B2, SEC24D, B3GALNT2P1, PCDHGB3, MSTN, HPSE2, FAM131B, ZNF454, NFIX,
LRRC66, CTD-2027I19.2, AMOT, CNTN6, RAB23, CNTNAP3P1, LRRN4CL, APBB1, ATP5PBP5, PXK, FGF7, CYP39A1, POMC, HFM1, GPX8, CTSF, WT1, TMEM150C, PCDH18, CDH11, C14orf132, BFSP1, HOXA13, TEK, EFEMP2,
GSC, LEPR, AXIN2, IL33, CYS1, ADAM23, PDGFC, BDH2, SESN3, THBS2, RCAN2, PNMA8B, RNF11, NPR2, PTGER2, KIDINS220, CEMIP, PTPN13, ANO10, AEBP1, SERP2, FRZB, OSBPL1A, PCDH10, SERPING1
